Parathyroid chief cells
Homo sapiens, PanglaoDB

Organ: Parathyroid glands
Germ layer: Endoderm

Canonical markers (8):
KL, PTH, LRP2, VDR, CYP27B1, CASR, RAB3A, FGFR1
